HSF1 (stress-responsive transcription factor HSF1)
Saccharomyces cerevisiae, TFLink, small- and large-scale evidence

Targets (1762):
FTH1 DLD3 PUT1 HAC1 RPL17A STE2 RAD10 RPL5 SMA1 TY2A-DR2 TAH11 RRB1 LOT5 NDI1 VPS54 VAN1 GPM2 ENP1 POP2 OTU1 ORC2 SPT4 GPH1 ADH3 NPR3
LSM3 MET5 IPI3 HFD1 MRPL11 FAA4 ADE3 CLU1 CPR3 LIA1 LIP2 YSC84 NBA1 DIA3 MEP2 CCA1 PEX4 EMI2 KRR1 SEC59 RNH202 DDR48 ERV14 SKS1 UBC11
FRS2 RPA34 ABD1 AIM20 ATP17 SEC15 GRC3 WSC4 PGK1 RRT15 SRO9 CUE4 DBF2 SAM2 AKR2 VPS8 THI12 CTH1 RPL37A TY1A-ML2 TYW1 LEE1 ASN2 RPN4 URH1
OCA2 RPL7A NDJ1 RPT2 RPL31B ULA1 CDA2 SEO1 ARG4 YAP1801 MIF2 SPE3 GUP2 RRG9 RPS0A ASP1 MUP3 RPL4A YTP1 IZH1 SSM4 ALD5 ERV29 ENP2 RPL35B
EDC2 PAI3 YAP1 GCV2 HEM15 ESC1 RSC58 MF(ALPHA)2 RPP1A GDH1 BNA4 ECM27 CDC12 MCD4 MTD1 ATP8 TFB3 ARN1 OPI10 MNT3 SPG5 YLH47 THI20 SEC1 MSN2
PHO92 UBC4 INH1 GAP1 ADE1 PGI1 RTC1 NBP1 MMT2 HXT7 PDE1 SHO1 MEP3 FYV6 SSD1 TMA17 HMS2 NUP100 PKR1 MDL2 SOR1 OPT1 HKR1 NMD3 TIM23
PPT1 ARO10 MBA1 OYE3 SPT20 RPS5 TPO1 SUN4 YHK8 RPS8B POP7 DON1 LAC1 YPC1 PLP2 RPL42A RPL26B ALD3 QCR9 RCF1 TY1B-PR3 AMN1 IMD2 NMA1 PMP2
CLB6 STF2 RPS6B SED1 SIR1 MAM3 RMI1 ASI3 RKI1 UBI4 GDT1 PHM7 HRP1 PTP3 HLJ1 MAK21 GAT3 HPR1 NIT3 ADE17 TY2A-OR2 TMA10 RPH1 RPL34B DDR2
RPL24A YPT52 MUP1 STI1 BCY1 RPL43B ASF1 URK1 RIA1 WSC2 TIM17 REB1 MMF1 NOP10 CYB2 REC8 ACS1 SPO12 SIL1 SCO1 TPS1 SGO1 RPL13B RTN2 INP54
BSC6 SMD2 MPM1 ULP1 PDR3 LCL2 TY1B-ER1 ATG17 NOP1 NTG2 ZEO1 RPS18A YEF1 YOP1 RPS16A IES6 PHO89 PIB1 KTI12 CDC16 BPL1 GRE2 ETR1 IME1 GCD6
ATG2 ILS1 SNZ3 RSC4 RPN14 SEM1 HSP30 DCR2 RPS4B RPL2B LCL1 HTZ1 GDS1 MRP7 PBP1 GTO3 ADD37 HXT3 CDC14 HTB2 MSC1 MSH6 PTK1 TDA5 REE1
YGP1 SNO4 MET14 HSC82 DOA4 HIT1 TY1A-GR3 PAB1 DRE2 ENB1 TIF1 SPO20 SPO11 NIS1 ERG2 LAP3 TPO2 ENT5 DPB2 RAD53 AMS1 COS5 DED81 MEF2 RPL38
ZRT1 SPO74 TY2B-DR3 COA1 LGE1 VIK1 RPS19A CDC42 SOL4 RIX1 SPC25 SEC7 TY1A-NL1 GPP1 YPP1 FEX2 DDI1 HXT5 MSS11 MAG1 POB3 SNO1 COA2 EMP70 PMT4
ALD2 FPS1 CBP2 COQ9 OLA1 THI2 ELM1 MAS1 TKL1 TAP42 KTR1 PMT5 GRH1 ECM23 IFM1 HNT3 PBI2 GFD1 TOS4 NPY1 GMC2 ACB1 SNZ2 CDC19 MRP21
AGA2 RPL15A ILV1 SSE2 MIG3 ADH5 HFA1 PGA2 YUH1 BAT2 MTC6 AIM17 RPS20 LDS2 TOS6 ALA1 HMO1 VBA2 SFB2 ESA1 PYC1 SCS22 SVS1 RPP0 AFT1
ATG41 AIM26 RPS28B SAD1 COX13 AXL2 GRX1 KEG1 MNN4 MET31 DML1 TY1A-DR3 YMC2 MGA2 TPO4 ASK1 HYP2 HST4 COA4 SHU1 AHP1 RAD26 ECM21 SOL1 TY1A-NL2
HIF1 JHD2 ERG7 RPB9 CIS3 ENV9 TDH3 RRT12 ZTA1 DNL4 PYK2 ALG13 PRB1 CCT7 IMA5 RPL19A ISW2 TRM82 HTB1 STP4 CTO1 AKL1 PDR1 TY1B-ML1 MXR2
RPL31A GAT1 MRPL25 SNX4 TY1A-DR2 PEP12 COQ6 TUP1 MED4 VPS62 XYL2 MTQ1 TDA4 YSR3 FIG1 NDE2 TAT1 NCL1 CSE1 FPR2 RPS23A PEP3 HXT2 VHR1 GAR1
HCA4 TIF3 PRE1 TFC3 RPS19B VPS35 TY2B-OR1 RAD2 ISA2 COX12 RHO5 PRP46 MCR1 NCA3 CDH1 SRX1 MCT1 YPS1 EDS1 PMP1 HLR1 CCS1 ALD4 SPF1 MET2
FKH2 VMA3 SST2 ISU2 TY1A-GR2 EXG2 SKN7 TMT1 TIP41 TDA1 BOP2 PGM2 RPA14 IRA2 APE3 ILV2 RPS9B NTH2 NAS6 RPT4 NUS1 RPL10 PST1 RPL8B TY2A-GR2
HAA1 RPS9A HUG1 DSE2 THI21 TY1A-ML1 SEC31 PHM8 BAR1 MUD1 HO PTP2 THI11 CTS1 RPS1B MRP4 TIF35 YKE2 ARG7 LCB5 YPI1 SIP18 NOP19 PLB1 LHS1
FKS1 QDR2 RNP1 RPS30A SDS24 PRM5 APC9 KAP122 HOM2 SAE3 BAT1 MET6 HRK1 HSP32 CCW22 PRE10 BSC5 RPS11A OYE2 RPL32 TY1A-BL RTS2 PRM8 SBP1 YHB1
MIX23 RMD1 XDJ1 RPL19B VAC7 HXT4 PFK1 TY1B-PL MTQ2 FMP40 HXT1 HEM4 SPS19 PER33 CNL1 RTT102 CRH1 RIM21 RCR2 RPS18B HOS4 VMA13 HSP150 BUD28 PMP3
CYC7 MSP1 FRT1 APE1 GDH3 RPL20B SDS23 URA10 MATALPHA2 LCB1 URA2 IRC16 ESF2 HMLALPHA1 RNR1 SPG4 CHO2 RIB5 PMT1 REC107 RRP5 RPL27B PPM2 UTP20 YKU70
MGA1 EIS1 TY4A-J IRC19 SHY1 GLD1 SNU13 PSF1 BCH2 PRY1 RPS26B FMP23 INM1 OST5 GSC2 ECM33 CYC1 MRPL31 CMR1 RQC2 JEM1 IRC4 ERG5 SDS3 YPS5
DSE3 GOT1 ORC6 PTR3 BST1 SPB4 LYS20 RLF2 SYO1 TY2A-C BET4 DPL1 MPH2 ATR1 EGD1 ECM1 FLO9 GPD1 SPE2 CTR2 BRP1 ROX1 MAS2 PEX31 DBP2
SRY1 ELO1 VRG4 ASG1 ENO2 RGI2 PCH2 HEM1 HSP82 UTP22 HSP78 ATP5 TIM8 YRF1-7 BNA2 RPL11B GUS1 ADH2 CDC3 HAT1 FUI1 GPN2 GPI18 YIG1 POR1
FYV7 SUT2 HSH155 MTH1 MRPL9 CLP1 SPH1 RHO4 JJJ1 HXT12 CUP2 NTH1 LYP1 FDH1 ENT3 TY1B-OR GIP1 POG1 GDH2 MHP1 GUA1 TY1A-PR1 PDC6 WSC3 CIN4
SSC1 MIR1 COS9 SSE1 YSP2 TY1B-BL ARH1 MPC3 MEI4 PET111 HMX1 CDS1 IMD3 NRG1 CTL1 SHG1 PAC10 ARP7 RRT14 YRO2 NCP1 FAL1 ENO1 NCE103 DCS2
SWA2 HEM12 INO2 NAT4 VTC2 SDC25 YAP5 RPL1B ALG14 STE50 CHO1 CLB1 RPC10 GPP2 GCR1 OSH3 MET10 PFS1 BUD31 NGL2 RPL40A RPL40B EST1 PHD1 RIM13
YPT35 RPL16B HOG1 HOS3 LYS1 VTC1 SIM1 RPS23B UBC7 NSI1 GCD11 VTC3 SIS1 SPP382 TY1A-BR ZUO1 CUZ1 HXT14 SNQ2 THS1 SCW4 ADY4 VFA1 ADE5 CBF5
ERG6 AMD2 TOS2 MDJ1 RTP1 SWH1 RPL24B AGP1 GPG1 RML2 IGD1 FUR1 SKN1 RPL20A ARG1 THI4 PAD1 LAM5 HSP31 OCH1 SMK1 VPS53 SUB2 ACC1 CIT2
RHO3 EMP46 MPD2 SSH4 POL32 IPP1 MEP1 VBA4 ZIM17 RPS10A VPS73 LIN1 YET2 COX20 RPL11A IPT1 TFS1 DIT1 IZH2 PRP43 SEC3 MRS3 POL1 RAD24 PRD1
MSC6 UPC2 PDH1 PRS1 HSP12 LOH1 RPL22B YSC83 ULI1 YRB2 DLD1 ATP1 PRY2 ICL2 RTC3 MRT4 TY1A-PL QCR10 RPP2A HXT6 SAM35 NDE1 SPS22 XKS1 TY4A-H
PWP1 PDR5 SCW11 TY1A-GR1 SGT2 HSP26 LAG2 MEX67 ABF1 XBP1 NRT1 TMC1 TY3B-G HOM3 PIN3 HXT11 SAP4 TRM5 SHH3 RPL37B SMC3 TSA2 VMA16 MRPL16 PMC1
MHR1 CUP1-1 PHB1 FAF1 PIR3 FET4 TY2A-DR1 RPL29 RPL21A POF1 SRD1 COX17 SWS2 BOL2 CAR1 YAP3 ILV3 UBP5 FMP25 VAM10 TPI1 PET117 BGL2 SUR1 DCS1
IRC18 FRT2 OM14 SSH1 MAK5 PEX34 SPI1 DER1 TY1A-H YDJ1 RPS22A RPL17B SAR1 HIS1 PAU17 LSM2 GAL1 HXT16 TY1B-MR1 ERO1 RPT6 EFT1 TMA19 IDH1 UBC8
DYS1 ALT1 VMA1 HIP1 MCM3 AGP2 BAP2 VPS71 RSM10 SPL2 OSW2 TEN1 SMC2 HIS3 SET2 VPS61 MAM33 TAD2 ICS3 PRE2 COA6 RPI1 SHM2 SUI1 HIS6
EDC3 HOR7 ESBP6 MAP1 SRN2 PHO84 MFA1 CSN9 MSH4 MRPL24 RBG1 ATF2 DFR1 KTR7 RPL26A YAP6 HPT1 TAX4 RPL8A CPR1 PHO4 GPX1 SFK1 APA1 HXK1
SAM4 DIA1 RPS26A SAM50 CAM1 MSK1 NQM1 AAH1 SCP160 MPA43 SEC72 MRPS16 BIT61 RTS3 SNZ1 ADI1 CYT2 TY1B-OL CBP4 ISF1 ARO9 RPS0B UGA1 KAE1 PRR2
SRP68 FYV10 SPO24 LST8 SPO71 RPL3 ATP16 FMP16 HEK2 VRP1 HMT1 GGA1 AGX1 MYO2 RPS4A TY1A-DR6 GSY2 PHO11 PAC1 MRPL8 END3 SEC12 PHM6 DIB1 HRD3
SRP72 GLN1 EUG1 ALD6 STF1 RPS6A RPS29B SRL4 CSI2 HOF1 RPL12B MMS2 YRF1-5 RPF2 CSE2 IZH4 MRPL17 POX1 MSC3 RAD7 SMD1 TNA1 RPL15B APT1 GAD1
SWI3 FAS1 TDA6 SNU114 TSL1 STD1 SSB1 TAT2 RPS13 MRPL27 GGA2 DIA2 MLS1 RPS2 SEC21 MNN9 SUP45 TRK2 RIF1 RPS1A SUL1 HSP104 BUR6 MRPS5 HNM1
MET28 URA4 CYS3 MGR1 CAF20 REC114 CHA1 ERV2 DOT5 RPP2B TPM1 COS10 ADH1 GIR2 TY1A-A FAA3 PFK26 RPF1 SVF1 PEA2 NNT1 UBA2 ADE8 HOP2 KRE5
RPS21A TY2A-F TY1A-LR4 IDP3 UTR5 TY1A-DR1 ACH1 ERG28 CLN3 AIM25 MSS2 COX16 SFA1 ROY1 PDX3 ARA2 MRP20 ACO2 RPL18A VTC4 LSM8 UGA2 UPS2 RSM25 ERP2
COG8 MSS51 BUB3 AAP1 GIS1 SFC1 SDH5 CDA1 YEF3 CRC1 NMA2 UIP4 ARI1 MSF1 TYS1 AVT2 MRPL35 RPL33A PEP7 DUR3 ATG19 ATG15 SPS18 MED11 EFB1
ROG3 STM1 FRD1 JLP1 DHR2 PTC3 CAR2 TY1B-MR2 SVL3 ZPR1 RAS2 MIM1 TY1B-ML2 MIT1 ATG33 SAM1 TSC10 RPP1B GID8 DAL7 TY1B-DR3 ARG82 PFF1 ROG1 RPL9B
GSP1 RPL30 SSA1 ERG11 CDC28 RBD2 HCH1 NTG1 NAF1 ATO3 LSC2 PMA1 MRN1 MRPL40 MRPL32 QRI1 ADK1 MFA2 CSR2 COQ1 MLH2 TPM2 RPL9A PFK2 RNY1
RPL28 TBS1 VHT1 RPL33B RPL1A SLZ1 DNM1 MRP51 YTH1 TY1A-JR2 TY2A-LR1 TPO3 TCD2 CUR1 IBA57 LCB3 SUE1 GLG2 TY1A-OL RRF1 CAF40 HMG1 AVT6 OAC1 KCC4
MZM1 ALT2 RPL42B ATP7 SSA4 INO1 FZF1 BMT5 TY2A-OR1 STB5 TEC1 FAA1 FMP45 YBT1 RPL23A APD1 IML2 SYP1 SEC27 TY1B-DR4 TEF4 PTC5 AHA1 RRI2 GIS3
EGT2 PNC1 MXR1 MRM1 NOP7 PRM2 EXG1 ESL1 ICS2 BDH1 RPS25A ATG40 RPL6B RNR4 VCX1 DUR1 SLU7 SSA3 HOP1 MRPL10 TY1B-JR1 TPA1 CDC26 TY2A-DR3 DAN4
GDA1 PAA1 RPL4B SPO7 HMF1 DIS3 ERP6 USA1 SRL1 PLB3 HNT2 MIC19 CWP2 RKR1 MBF1 UBX3 DSE4 ADE6 FUS1 IRC7 ODC1 DIP5 SPO23 RPL36B UBP3
PDR12 TY1A-ER2 RPL14B BUD22 SWC5 UTR2 ACS2 HYR1 PAU2 ANP1 ZRT2 HTA1 HSP60 PGM1 YPK3 MRPL28 GUT2 HHT1 RPS31 HGH1 NUP1 COY1 CYS4 FRE4 TKL2
FAR3 TY1A-ER1 SPR28 SQT1 PUF4 DOG1 SEC63 OAR1 TBF1 TY1A-MR1 ZAP1 MMP1 GPD2 UTP18 HIS4 SNG1 SUM1 SSA2 ARO3 TRM13 PKH2 GOR1 LSB5 DCV1 RCK1
TY1A-MR2 YPD1 KAP123 RPL13A VHS1 FLO1 RPL7B MES1 CYT1 NCB2 TWF1 ADR1 CAT2 ECM34 MCP1 AAD6 GCG1 MRPS35 SKO1 SMM1 HHF1 NPL4 HPA2 HMS1 DFM1
YKE4 KTR2 TOS1 RIM15 RRT8 CYC2 DMC1 JIP4 APJ1 TY4B-H PAF1 TIP1 CIR1 DAP1 VMA22 WWM1 PHO91 MMS21 AFG3 RPS8A BSC1 CEM1 GDE1 HMRA2 SYG1
ASG7 RPL2A TY1B-DR5 GSP2 ACT1 ERG4 IXR1 HBS1 CUP1-2 PSR1 ASF2 KEX1 HIS5 RPL6A STE24 MPD1 PLB2 FUS3 RPS25B ACA1 SNA2 ATG5 LPP1 RFA2 ARE2
CIT1 PRP39 RCL1 ALF1 PEP8 ANS1 ORC4 TY3A-G UFE1 KSP1 VPS13 VID28 TY1B-NL1 GPM1 HRD1 THR1 RGI1 UGP1 AAC3 VAS1 MSS1 GAS3 PPE1 IKS1 ATG31
RME1 RPS12 ARB1 FMC1 RAX1 PUB1 SPC1 RPL12A GUK1 SAM3 PRM10 TIP20 YPQ1 RPL14A ECM13 SFG1 VPS16 STR3 MPC2 BRX1 GLK1 SIP4 MMR1 HSP10 ACK1
FRE7 PPR1 RPS30B ISA1 RPS7B ARO1 PHO5 RPS16B TY1B-PR1 TRM8 INP1 PNS1 FTR1 RPS14A UTH1 DED1 ILM1 UBC5 TY1A-DR5 NAN1 RPL27A PEX27 CYB5 DOG2 PAR32
ADD66 CHZ1 MUD2 STE20 ECM4 SKI6 MDM38 SER1 UFD4 TDH1 CRG1 MRX9 SAF1 SDH3 ELO3 RBA50 UTP6 KES1 MRD1 IMG1 VMA7 REG2 RPL16A LDB17 NCE102
OLE1 RPS15 ADP1 HXK2 ELO2 TY1A-LR2 MMT1 SPT7 RNH203 DUS4 SUI3 HOT13 SAP185 ARG3 SOH1 TY1A-JR1 HMLALPHA2 GON7 PRX1 OXP1 ECL1 CCW12 ERR2 ECI1 GSY1
TRM1 FUB1 TOP3 GNP1 FLR1 YAR1 GRE3 PUF3 NAB6 RPS29A ACO1 FMN1 PHO90 ADY2 FRE3 FRE1 RPS22B TY2B-DR1 MDV1 GLY1 OCA6 RPN12 TY1A-OR NOP56 RMR1
FCY2 RPS21B SOK1 CIN2 RPL36A LYS12 MCM7 DAL3 NHP6A BTN2 NUP188 SPS100 RPL35A JJJ2 MRP17 TIM12 UGX2 DEP1 HSP42 SMA2 TYE7 PRS3 HEM25 TDA8 FES1
CPR6 QRI5 FMP33 PRK1 MED8 SSN8 RPS14B SCT1 KAP95 RPL18B MSR1 RPL34A IDP2 DSE1 JID1 CWP1 IBD2 GAT2 NSR1 SPT15 TY1A-PR3 GIS2 BLS1 GND2 TPO5
SNF7 CTT1 POP3 RPS11B GEX2 MDM12 NTE1 RPA135 YRF1-6 RPL21B RTT107 PHO12 MRPS9 FSH3 PSO2 KAR2 AIM36 PRC1 GCV3 ASC1 TMA23 RPS27A HCS1 YCS4 PMT3
HBT1 ADA2 TIM11 ZRC1 ROT1 SCO2 CTF13 MRP1 HXT9 RPS17A RPS17B RIB1 SCJ1 BEM4 MRPL6 SDH6 RFS1 STL1 PMR1 RRP43 TY2B-F XRN1 PRY3 IMA4 TRP1
SHC1 SAT4 RGT1 POA1 RSM26 SCS3 TGL2 RPL23B URN1 THI72 MAE1 PCL2 SSP1 UBA1 MTC7 CHS7 SSZ1 DRS1 FBA1 ISC10 BUD7 FCY21 SLO1 NIP7 GIC2
MCM10 MRX4 AEP3 MCH4 SGS1 NOG1 TLD1 STE12 ATC1 STE3 ILV5 OCA4 ROK1 NUP2 ATG1 CNS1 ERJ5 GAL10 GCV1 RPL41A CAT8 PMD1 RSC2 REC104 OPI3
DOC1 MNN2 TY1A-LR3 IDI1 CSE4 TEF1 SGN1 NIP1 PBA1 DBP3 FMP48 ARO4 OTU2 MEF1 HTA2 SYM1 VPS17 RPL22A YME2 CRM1 YSH1 SSB2 ECM29 ATG23 POM33
PHO3 SGA1 RCR1 FSH1 PDR15 TRX1 MRL1 VID24 DUT1 VMA2 SEC66 PRE7
